# GTF2I (general transcription factor IIi)

Organism: Homo sapiens
Source: ChEA3 tissue library, circulatory
Content: genes co-expressed with the factor in samples of this tissue

Co-expressed genes (300):
CTNND1, JCAD, USP48, PRICKLE1, ATXN7L3B, HIP1, F11R, HMG20A, TCF12, ZNF521, PRCP, SMARCC2, PECAM1, NYNRIN, SHE, CTBP2, CCDC121, RHOBTB1, CALCRL, SHROOM4, KLHL13, ZNF608, WWTR1, NHSL2, KDM3B,
ARHGAP31, EXOC6, CTDSP2, FNBP1L, LRRC37A17P, MTUS1, CAVIN2, SMARCC1, LPCAT2, RALGAPA2, CTTNBP2NL, ERG, CD109, BTBD7, AR, F2R, IPO9, GTF2IP4, CDC42BPA, SH3D19, ZNF711, CHD3, SLC35E2B, FRMD4B, SPTLC2,
FLI1, ADGRG6, KLHL4, NCOA4, WDR82, NUMA1, ZNF664, YTHDC2, BMP6, MMRN1, FGD5, PALMD, BMX, PCDHGB7, CHD4, PLD1, FAM78A, ADD1, WASF2, CLEC14A, SPECC1L, WWC3, MYRIP, SPOP, ZNF609,
ALDH1A2, RPS6KA2, TMCC3, LRIG3, MECOM, PIK3C2B, FAM124B, TEAD2, MTMR12, EMCN, NID1, ARRB1, MANSC1, PBRM1, LIMS1, NSD1, EFEMP1, SP1, NXN, BFSP1, SEPTIN2, PPP1R3B, PDPR, TSPAN18, EIF3L,
PURG, CDC50A, TBC1D5, MYO6, PBX2, PRKCH, ST6GAL1, CEP68, RBMX, ZMYM3, KIAA1671, MAML3, DOCK1, USP44, ST6GALNAC3, ZFTA, UBE2R2, ITPR2, TAL1, USP51, TIA1, LTA4H, CYRIA, CTCF, TSPAN6,
SWAP70, EPAS1, PTPRB, IPO8, ELK3, CAPRIN1, GASK1B, LUZP1, BLMH, SNX19P3, CCNJ, CYYR1, GTF3C4, RPS6KA3, MAPK14, TXNDC5, CD93, VWFP1, DCAF7, ADAMTS7P1, IPO11, PRXL2A, MED12, NPR1, TIE1,
TRAF7, RFX5, CADPS2, WDR11, HAUS4, EFNB2, STAT5B, ITPRID2, DAPK1, ZKSCAN1, BMPR2, PROCR, EIF4BP7, MSL1, ST13, ANP32A, HTR1B, FOXO1, SOX4, ALDH1A1, VGLL4, HOXA9, THSD7A, LDB2, TEK,
MEX3A, UNC13B, HOXA11, ZNF496, GALNT1, BMP4, SNX19P2, SNCA, CGNL1, AP2B1, TP53INP1, PHKB, SNCAIP, PLEKHA8, GPR161, ERMP1, JADE3, PUM1, VEZF1, ZBTB26, ADAMTS18, ART4, FGD6, L3MBTL3, FBXL7,
MARCHF8, MAGED2, RABGAP1, MARF1, MMRN2, KDM1A, G3BP2, PHF6, CSDE1, PLCG1, BRD3, STK24P1, PCGF3, MID2, CPT1A, AGO1, KCTD12, SKAP2, SHROOM2, CAMSAP2, STOM, FLT4, LEPR, CLCN3, RHOJ,
TMEM123, EPHB4, MYO5C, HHEX, HOXA2, BEND7, C1orf115, RGS3, LRRC37A16P, MDFI, KDM2A, TLE1P1, TSPAN5, RAB15, PPP1CC, TVP23C-CDRT4, ERAP1, MAML1, MTA3, SLC25A52, GIMAP8, HLA-K, MAT2B, DOCK9, NRG3,
ECSCR, THSD1, USP22, RGS12, NLGN4Y, MDK, RPL5P30, SNAP23, USP31, INPP5D, TIPE1, MAP3K3, HOXA10, LRRC4, LAMA4, EIF3F, VWF, SRRM3, KIF26A, GARRE1, ZNF618, RBMS2, LRRC8C, GPR146, DYNC1I2,
RP11-680G24.4, CASP10, CNRIP1, SRPK2, MAPRE2, ARAP3, ZBED3, VEZT, CNOT1, CHST15, RBFOX2, UBN1, SERPINH1P1, CASP6, EIF3E, PPP1R16B, LDB1, TMOD3, DDX6, MTMR10, TBC1D16, SPTAN1, NR2F2, FAR2, TJP1
